# RELA (RELA proto-oncogene, NF-kB subunit)

Organism: Homo sapiens
Source: ChEA3 tissue library, lung
Content: genes co-expressed with the factor in samples of this tissue

Co-expressed genes (300):
CSK, PRR14, PTPN23, TNIP2, TICAM1, SPATA2L, RPUSD2, ZNF580, CD160, ANKRD23, BNIP3P1, SLC4A1APP1, SIPA1, MAF1, SSX7, HNRNPA1P3, RP11-257K9.8, HSPE1P27, CTD-2014N11.1, RPL7AP10, PIWIL2, TRABD, SLC75A1, TMUB1, TMED5,
RELB, MAGEB3, MAP2K1, EHD1, ZC3H3, NDST4, TAF3, BCL3, RNF10, DNAJC27, ELL, ZRSR2, MRPS5, RPL9P28, PHF1, ERVMER34-1, ARID5A, AC093698.1, GRK2, PIM3, TUT1, KCTD5, FPGS, RNF126, UBAP1,
GATA3, AC004129.9, RNPEPL1, ABHD14A, MAP2K3, SEMA5A, DDIT4, PPP4C, PIM1, SART1, SP2, PCGF1, CCDC97, SF3A1, OGFR, EFHD2, ADAT3, ADAM8, FOXJ2, NR1H2, FAM133DP, RNF7, NFKB1, GMEB2, PDE4A,
NUCLEOLINP1, TBC1D10A, SRPRA, KLHL32, IP6K1, CSNK1D, TPRA1, FBXL14, CYB561D1, RP11-627K11.1, TNFRSF4, CTDP1, CD7, TESK1, CSNK1G2, KAT5, RASSF5, XKR8, CCDC22, GTPBP1, B4GALT3, RIN3, TGFB1, BCL7B, TNIP1,
ZBTB17, BTG1, ZNF324, PCBP1, NFKB2, RP11-343C2.11, PRR7, GPX6, UBQLN2, DUSP8, CHST7, ALKBH5, ARF6, RPSA2, RARA, RAVER1, STX5, FBXW5, LDOC1, POLRMT, SDF4, INTS15, SNAPC2, RHBDF2, TUSC3,
TAP1, ASB6, UBE2D2, SCAMP1, EMD, PRKD2, MOGS, PNRC1, TSC22D4, FXR2, ZNF202, IL2RG, IL4I1, CHTF8, BRCC3, GPATCH8, S1PR4, GORASP2, ALDOA, ZNF524, FAM89B, TBL3, TMEM109, ZNF774, INTS5,
RP11-61L23.2, CNNM3, ZNF296, RCE1, PRCC, CPTP, SMAP2, HLA-A, GPKOW, EEFSEC, ADGRE5, CMTM3, SPATA2, NAA80, ZER1, LRRC43, TOX2, CDK9, TRAF2, ABHD17A, MAP1S, AC069542.1, GPR141, SRSF9, ZC3H12A,
POLG, TMEM129, FBRSL1, NFKBIE, SLC61A1, DPP7, MEN1, USB1, MUL1, ORAI1, MOB3A, TMEM250, MARK2, DEF6, TES, ZGPAT, F8A1, PACS1, MED15, SCYL1, SPSB3, JUND, BAK1, ASMTL, SF3A2,
STUB1, TMEM203, ELK1, SMAGP, DEDD2, ADCK2, RNF166, RP11-33O4.2, ARF1, PLPBP, ADORA2A, SYTL3, FBRS, TIMM29, CORO7, ZDHHC18, HMCES, ENDOG, PRR13, CRTC2, SNAI3, BHLHE40, IRAK2, PCIF1, NDUFV1,
PLEKHF1, PLEKHN1, ZNF777, HAPLN3, IDUA, PXN, NSMCE3, STAT5A, ZFYVE1, GNL1, RNPS1, IRF1, ZFP36L2, ATP13A2, ELF4, CYBA, HSF1, TNFRSF1B, RASSF1, FBXL15, TERF2IP, PREB, CHMP1A, GFI1, FNBP1,
ALDOC, RHOF, TMEM115, EEIG1, MOSPD3, CARD11, UBALD1, IL2RB, ARHGDIA, RBM48, ZNF672, HPCAL1, YTHDF1, ZNF319, PITPNC1, NHERF1, ACADS, RPS2P5, ODCP, ATXN2L, DENND1C, SOCS1, NEK2, BLOC1S4, NOC4L,
GMIP, PPP6R1, TMEM184B, EIF3F, DGKQ, TNFRSF18, TMEM214, RGS14, YRDC, DNAJB9, RNF4, G3BP2, GIT1, ATG4D, RNF220, RALGDS, RBM14, USP21, SURF4, IRF7, RALY, FLOT2, GNA15, KLF16, TNFSF9
